# ZFYVE19

Organism: Homo sapiens
Source: miEAA, NPInter mature

microRNAs (3):
hsa-miR-362-5p, hsa-miR-4782-5p, hsa-miR-500b-5p
